CHRAC
Homo sapiens, Enrichr library Jensen COMPARTMENTS

Set type: proteins located in a subcellular compartment
Resource: http://compartments.jensenlab.org/

Genes (216):
OPCML H2BC21 VNN1 TET3 H4C12 SERPINB5 PBRM1 IRAK3 DEK TFAP2C TET2 B3GNT3 CEBPB PRKD3 SLC39A14 H4C9 YEATS4 UTP3 BMP10 POLR2E IL17F CXXC1 NFIL3 PSMA7 NDUFB9
PPP1R17 GATA1 BATF FRMD6 USF1 BRD3 ADARB1 H2AZ1 LTB ONECUT1 ANGPTL3 FZD9 FSTL1 SUPV3L1 ADAM28 PRMT5 HDAC8 FOXP3 DNMT3A RFX5 PBX1 CHODL STAT5A ZNF354C GMNN
PRDM9 PAX5 NOMO1 H4C16 FOXJ2 DOCK8-AS1 H4C2 LMO1 KAT2A ZNF154 CHRAC1 IL4 CUX2 ARG2 NKX3-1 KAT5 ADORA2B RAD21 RAG2 CRTC2 MDFIC LHX3 HOXB4 HLTF BAZ1B
H4C8 FSHB IL7R ZNF668 NR4A2 FOXG1 KLF4 POU5F1 KMT2D TAL1 CHIA BMAL1 SUPT20H HDAC9 SMARCB1 HOXA9 DOCK7 FOXN2 H2AC20 ZIC1 NUPR1 FZD3 H2AC18 PVT1 CDKN2D
AICDA TNIP3 BPTF MSMO1 HLA-DRA H4C5 NFIA HMGB2 TLX1 STAT3 GABRA5 RETREG1 H1-3 H4C11 ESR1 NPAS2 LINC-ROR HDAC1 IKZF1 NR3C1 H4C15 FOXA1 SIRT1 H4C1 SMARCA5
SMARCA4 USP2 IPO13 CRYBG1 HUG1 CHD1 TBX21 CREB1 GHRHR H2AX SPI1 BCL6 EHMT2 MUM1 CD4 NUCKS1 EPM2AIP1 DNASE1 ATR RAG1 PKNOX1 EP300 RNR3 H4C4 SATB1
ARID3A SMARCA2 BRDT EBF1 TP53BP1 POLE3 NFIX NUP85 TP53 MND1 ZBTB18 NCAPH2 IL7 ARID3B ADAM23 AVPR1A BAZ1A H1-0 GATA3 PTP4A2 PSIP1 H4C14 NANOG TCF3 ISYNA1
ZIC2 STAT5B IGF2 H4C6 DNMT3B SMARCA1 HDAC3 SETD7 GATA2 MEF2C ACTL6B ZNF513 HAS2-AS1 ATOH7 H4C13 LHX2 RELA CR2 SETD2 RUNX1 KLF9 CYP19A1 RAB25 DNMT1 PIGM
ZSCAN4 FOXA2 NFIB SPRTN HDAC2 MORC1 SPO11 NDN MYOG HSA-MIR-10A-5P H4C3 SP1 MYOD1 ATAD2 IRF4 CIITA
